retinal metabolic process
Sus scrofa, Gene Ontology annotations

The chemical reactions and pathways involving retinal, a compound that plays an important role in the visual process in most vertebrates. In the retina, retinal combines with opsins to form visual pigments. Retinal is one of the forms of vitamin A.

Identifier: GO:0042574
Synonyms: retinal metabolism; retinaldehyde metabolic process; retinaldehyde metabolism
Parent terms: is a retinoid metabolic process; is a aldehyde metabolic process; is a olefinic compound metabolic process
Aspect: biological process
Evidence codes: IBA biological aspect of ancestor; IEA electronic annotation

Genes annotated directly (5):
- RPE65 (retinoid isomerohydrolase RPE65): involved in, IBA
- BCO2 (beta-carotene oxygenase 2): involved in, IBA
- RDH13 (retinol dehydrogenase 13): involved in, IBA; IEA
- DHRS4 (dehydrogenase/reductase 4): involved in, IBA
- BCO1 (beta-carotene oxygenase 1): involved in, IBA; IEA

Genes annotated directly: involved in, IEA (4):
RDH10, CYP1B1, ALDH1A3, ABCA4
